Relations of Homo sapiens MYBPC1 in curated interaction databases, through Pathway Commons

MYBPC1 interacts with ACO1 (IntAct/BioGRID) [PMID 23414517]; ACTA1 (IntAct) [PMID 31025394]; AGRN (BioGRID) [PMID 29872149]; AMOT (IntAct/BioGRID) [PMID 23414517]; ANKRD1 (IntAct/BioGRID) [PMID 23414517]; ASH2L (IntAct/BioGRID) [PMID 23414517]; BIRC3 (BioGRID) [PMID 30948266]; C1QTNF9 (IntAct/BioGRID) [PMID 23414517]; CALM1 (BioGRID) [PMID 15840729]; CALM2 (BioGRID) [PMID 15840729]; CALM3 (BioGRID) [PMID 15840729]; CAPN3 (IntAct/BioGRID) [PMID 23414517]; CLIP4 (IntAct/BioGRID) [PMID 23414517]; DNAJB5 (IntAct/BioGRID) [PMID 23414517]; DNAJB6 (IntAct/BioGRID) [PMID 23414517]; DYSF (IntAct/BioGRID) [PMID 23414517]; FHL1 (IntAct/BioGRID/HPRD) [PMID 16407297, 23414517]; FHL2 (BioGRID) [PMID 16407297]; FHL3 (BioGRID) [PMID 16407297]; GABARAP (IntAct) [PMID 37219487]; GABARAPL1 (IntAct) [PMID 37219487]; GABARAPL2 (IntAct) [PMID 37219487]; KLHL41 (IntAct/BioGRID) [PMID 23414517]; KY (BIND) [PMID 15385448]; LATS1 (BioGRID) [PMID 33961781].
MYBPC1 interacts with MEOX2 (BioGRID) [PMID 16335786]; MYBPC2 (IntAct/BioGRID) [PMID 23414517]; NCF1 (BioGRID) [PMID 16052631]; PCNA (IntAct) [PMID 26030842]; PRC1 (BioGRID) [PMID 31586073]; RAF1 (BioGRID) [PMID 16364241]; RSPH6A (BioGRID) [PMID 33961781]; SGCG (IntAct/BioGRID) [PMID 23414517]; TRIM55 (BioGRID) [PMID 18157088]; TRIM63 (BioGRID) [PMID 18157088]; TSPAN33 (BioGRID) [PMID 33961781]; TTN (IntAct/BioGRID/HPRD) [PMID 1429890, 23414517]; USP25 (BioGRID) [PMID 16501887].